Term: gonad
Species: Homo sapiens
Database: TISSUES (Jensen lab), knowledge channel; confidence from 1 to 5
Description: A mixed gland that produces the gametes (sex cells) and sex hormones of an organism. In the female of the species the reproductive cells are the egg cells, and in the male the reproductive cells are the sperm. The male gonad, the testicle, produces sperm in the form of spermatozoa. The female gonad, the ovary, produces egg cells. Both of these gametes, are haploid germ cells.
Identifier: BTO:0000534
Parent terms: is a male reproductive gland; is a female reproductive gland
Child terms with annotated genes: testis (3755)
Aspect: BrendaTissueOBO

Genes annotated directly: confidence 4, UniProtKB-RC (3755):
SENP6, SPAG11A, ELMO1, PIH1D2, TTC8, GTPBP2, METTL15, ZNF829, CLEC12B, CD2BP2, MYC, RPL3, STRBP, RMI1, POLR1B, PCNP, MCCC2, IPO13, SKA3, GSTO2, SOS1, SLC30A9, RFC1, SIRT3, TRIM61,
RINT1, C9orf72, NT5C3B, MTX1, GLIPR1L2, CHPF, SPATC1, SLC38A12, XYLB, GARIN4, CTPS2, ZBTB47, RNF123, DPPA3, NIT2, LUZP1, ZNF687, RABL3, SYCP2, OTOA, MAGEH1, MTNAP1, DDX25, RAD51, TMEM106A,
CASP4, MAGEA11, BRAP, NOSTRIN, DNAJC10, KRR1, OR7A5, TMEM161B, CTNNBL1, ZNF596, MTCH1, CENPU, PLAAT2, TSNAX, VARS2, BARHL1, RPL13A, NSRP1, ARHGAP44, POC5, MYOM3, LYZL4, POU2F3, OTUD6A, HECTD1,
ZMYND10, PASD1, SLC25A35, IPO11, SGMS1, TNRC6B, MCM3, TDRD9, GINM1, ZCWPW1, TXNDC9, ISY1, FEZF1, ZBTB6, METTL2B, POLB, CFAP263, GOLGA6A, HSPB9, OXCT2, SLC35F2, SLC25A1, DPP8, CHFR, CCDC81,
PRPF6, TTC28, GDPD5, KASH5, ATP5IF1, FAM194C, RNF17, CCT2, POLK, TSGA10, MIS18BP1, MFAP3, EDEM1, KIF18A, CAST, H2BW1, KAT5, PLAT, TP53BP2, LGI4, KIF2B, HHAT, SPOCK1, RFX4, CRISPLD1,
ARGLU1, ZMPSTE24, DDX28, TADA2A, XPO1, GLRX2, RNF148, TRAPPC11, TBPL1, TMPRSS12, NEMP2, ORC3, PHF13, GNG5, PFKFB3, SOX9, HOMEZ, PLXNA4, DAZAP2, DDHD1, TSPYL4, CBLL1, KDELR2, DARS2, MTM1,
CXorf66, KSR2, HSFY1, FAM76B, SPATA16, PABPC3, ASAH1, MATR3, UMODL1, SEC31A, RAB3GAP1, BAZ2B, PLAAT3, SIPA1L2, ZBTB44, LRRFIP2, SRSF12, NEU3, USP36, OLA1, KDM1A, UBR7, TULP2, MRGPRX3, UNC119,
OOSP2, LSMEM1, SUN3, NDE1, SLC41A1, KDM2A, AHI1, SAXO1, TEKT2, FITM2, AKAP4, CLN3, KIF9, DRC1, ARL1, SETD4, HVCN1, FNDC7, C1QTNF9, USPL1, SNX17, MAK, ZNF10, THUMPD3, POC1B,
SUN1, RAPGEF1, DDAH1, SSX3, KREMEN2, ASXL3, ZNF433, CEP85L, TXNRD2, OPTN, GPN1, EFHD2, SMG7, C3orf38, MKRN1, GASK1B, SOHLH1, SP1, ZCCHC13, TMEM67, TMEM234, UGCG, USP26, MRTO4, CATSPERE,
PRKACB, SLC44A5, REST, FNDC8, PIGL, ALDH9A1, CNTROB, ZNF324B, JARID2, ATPSCKMT, TMC1, KIF24, FRMD1, GIMAP7, SIRPD, GMEB2, FAM20A, RNFT2, SPZ1, SLFNL1, EFCAB10, SNX14, TM2D2, RPS23, MAST2,
TTLL3, REV3L, THOC6, SPATA31F1, FAM209B, SPA17, BOLL, PPP1R2, PPM1E, NSUN4, ACVR2A, USP19, RAB11FIP5, ZNF227, CUL4B, CDK12, MYEF2, ENKUR, GARIN2, ADAM29, SIRT4, RASGEF1C, USF1, SECISBP2, MXD3,
PPP2R2D, COX6A1, DEFB107B, PLEKHH3, MARF1, RBMY1A1, LRRC46, ZNF264, ZNF443, NPL, HSFX2, VWA5B1, BRME1, GUCA1A, CIP2A, PXYLP1, PARN, MED20, TXNDC16, F8WCA3_HUMAN, ZFAND4, CMTM1, IMP4, NUP214, ARV1,
OR6B1, SUPT16H, PRKCI, MAGEB18, RNPC3, RNF145, CCIN, PPT1, PIP4P1, TRMT10A, MAP3K12, CTAGE1, MATK, GLIPR1L1, MOGS, PSMA3, ATP8A2, ZBTB10, TIMM17A, SPSB3, TMEM266, GNAI2, RBM10, IL12RB1, ST13,
POC1A, ARMC12, SMG6, ERI1, FOXM1, CDK16, HLF, H3-3B, ZNF169, SPATA17, GSTM1, H3-4, CEP120, EMILIN3, ZNF571, AMPQ_HUMAN, ZNF672, TAX1BP1, PFKFB4, SLC46A2, CCP110, PKD1L2, SLC38A9, CRCP, PTRH2,
MSR1, FRMPD1, FAT2, J3QL51_HUMAN, TRUB2, DEPDC7, DYNC1I2, DIDO1, TNKS, SETD3, DNAI1, SPATA19, NUP42, LRRC37A, SLC40A1, IQCN, DHX29, C1orf56, SETD9, SLC1A6, RBL1, METTL4, CCT5, OR2L3, PRMT5,
MOV10L1, LRWD1, CATSPER1, TRIM34, TUBA3C, RTEL1, Q02387_HUMAN, ABCC10, MUC4, DCAF12, SHPK, MFSD8, SPCS2, NT5C1B, HDAC5, TRIM42, GIGYF2, ATP8B2, EGR3, FBLIM1, SLC45A4, AGPAT3, RBL2, ASB5, SNW1,
RPL37A, PALB2, PRPF38B, ARRB2, CYTH1, YPEL1, ZNF705A, LRGUK, SLC4A10, GABARAPL2, USP6NL, ARL8B, WDR74, MAN1B1, ZNF638, PGM3, TBC1D3F, ACOT9, WDR24, OTUD4, PACRG, BIRC8, MBD2, BCAR1, EFHB,
AK9, MTG2, GNA12, GLB1, MOV10, TPRX1, BOD1L1, RPS6KA1, PRSS12, COG4, USP21, CYB5R2, DCXR, SPATA22, TUBA3E, CDH2, MAPK15, SLC25A30, DHX33, SPACDR, SLC16A9, OR5B2, ZBTB32, KTN1, GRID1,
THOC7, HLTF, EFHC2, ULBP3, IGFN1, TSEN15, SNX10, LIPJ, VRK3, TUBA3D, ARIH2OS, DRC11, CLEC4M, USP9X, HP1BP3, FAM133B, KANSL3, XKR9, RIF1, SMARCAL1, SIRT7, TESK2, ARG2, HASPIN, CPLANE1,
CYB5B, CEP290, SLC16A1, GABPB1, WASF1, CHMP7, TPTE, PIGP, LINC02912, DDX55, PLCH1, ZNF565, DKKL1, COX6B2, TTC23L, RANBP9, MEMO1, NXT2, SEMA3D, RFXAP, MAP1LC3B, SRP19, SERAC1, KLC2, ZNF653,
GAS1, ARHGEF26, TSSK3, ILKAP, ECD, CALHM6, PRKAR2B, NBPF3, CCDC13, KLHDC3, SYCP3, FYTTD1, LRRC37A3, DMRT2, CALR3, PPP2R5E, SLCO6A1, PRDX6, DUSP28, ST8SIA6, SPATA6, PTPA, PPIL6, OR56A4, SPG11,
DPEP3, DGAT2, KRTCAP2, KLHL25, DNAH2, DEFB118, GDF6, ASXL1, RNH1, LBX1, UBE4B, KIF26A, PNPLA8, MAU2, SLC36A3, IGSF11, PCNX4, PSMD8, CFAP65, SLC36A2, RIPOR1, CDC25C, OR4C13, HAT1, NME5,
SYT8, ZNF384, ZNF512, XPNPEP3, TREX1, OBI1, FEZ2, PHB1, LPGAT1, WNT1, NOXRED1, SACK1H, TARDBP, OR1Q1, DCAF1, LPIN1, SHB, KLK6, GPATCH11, CSTF2T, PDZD8, DCAF13, MROH7, TSPYL5, FANCE,
H3-5, BCL2, IFFO1, JAKMIP1, TXNDC2, AGBL2, PACSIN2, ARHGEF40, CFAP54, KNL1, RIGI, TAF11, TBC1D5, MTMR2, APPBP2, SEC16A, GSTM3, TRIM24, HPD, GCC2, IFT57, MRTFB, CFAP53, MALT1, IL4I1,
TSSK4, ZNF479, GPBP1L1, TMEM117, HSD11B1, CLCN2, PM20D2, RPS6KC1, BLTP2, ZNF546, ARSB, LEMD1, MAT2A, PTGR3, ZSCAN31, SPAG6, GALNT7, PALD1, PAXBP1, FBH1, TIAM2, HSF2BP, DLGAP1, KCTD19, RNF138,
NUP210L, ZFY, FSCB, ATP5PO, CUL7, SGSM2, SESN2, PPP1R13L, CAND2, ZNF24, TAB2, MEP1B, GIPC2, MICAL2, PCID2, ASZ1, SLC12A6, GDAP1, GRHL3, AKR1B15, THPO, ZNF736, PDPR, LETM1, PHLDB2,
PRSS54, INTS6, FAM13B, GADL1, ACTRT2, MOK, GOSR1, IL7R, LRAT, ZNF547, KIF27, TMEM63B, ZNF532, PROCA1, ACTL8, DZANK1, DMRTB1, LRP10, TBC1D13, MLF1, INTS3, SLC60A2, SH3D19, TK2, E9PME8_HUMAN,
RBM33, SLC6A2, FAR2, C16orf46, EIF5B, DNAJB8, ZNF230, MSH4, DOCK11, CEACAM19, RNF185, XPO5, GLUD2, ZWILCH, ZRANB3, PRND, HSPA14, NR4A2, TTLL7, ADAM32, WASF2, RBM34, ATRIP, FOXJ1, PIGB,
CDHR1, DCTD, SPAG9, ZNF501, CNST, DZIP1, SYNE1, DNAAF6, DAOA, NHS, GCNA, KCNK6, TTLL5, MFN1, LRRC3B, TFG, DOCK8, PAQR7, CABS1, C16orf78, COL6A5, KLHL13, SOSTDC1, HEY2, KIN,
SLC30A4, SH2D6, HARS1, GTF2A1L, LRTOMT, SYPL2, RASD1, ASB14, KLHL10, ANKRD12, THBS1, FANCM, CDH24, WDR41, FNTB, RAD9B, TBC1D32, RNASE1, IFT70A, KRT72, MIA2, ULK3, DMRT3, MYLK, RAD21,
ZNF502, SPATA32, HCCS, ADAM18, RFX2, KIF4A, PDP1, CAPSL, MNS1, PREPL, SLC25A24, DIPK2A, CNOT12, TMEM220, PIWIL4, RAB11FIP4, MICAL1, PDE9A, MCMDC2, POLL, GNA13, PPP3CB, PRNT, KRT33A, FNBP4,
CFAP91, GLCCI1, PEMT, GAA, ZMYND15, XKR3, ABCA5, RAB3GAP2, B3GNT2, CDCA3, ZNF586, NPAT, ZMYND12, ZNHIT6, MIER1, RBBP5, ODF2, VARS1, NFYA, PSMA6, LYPD6, CHMP4B, PTPN3, TEX101, ACSL4,
ARHGEF7, SNAP23, ZNF383, MR1, SYNE2, ZBTB35, MARCHF10, RHOT1, SGCE, PSMD1, HACD2, ANAPC7, GNAL, CHST9, ZNF25, P4HA3, GGPS1, GRHPR, SERPINB6, ZNF474, KCNE1, B4DLE8_HUMAN, CHD5, TAOK2, EQTN,
DMRTC1, RMND1, ADAM7, FASTK, ARHGAP22, KAZN, PRKCH, LHX9, SYCE1, PRSS38, ATL2, SNIP1, MIP, SERPINB9, PPP1R12A, OSER1, VSNL1, DBF4, CCNL2, REEP1, ABT1, CELF1, TC2N, ASB7, PNPLA6,
TMBIM6, ARHGEF6, WHRN, GRB14, CGGBP1, CCDC70, CEP170, KEL, H1-7, CFAP52, COG5, OR1C1, LRTM2, DCAF4, KIAA2013, SUPV3L1, WWP1, WBP2NL, SMC1B, LHX8, BTBD7, HAUS7, BRDT, GAB1, PHLDB3,
ASF1B, SMPD4, CXCR3, AMOTL1, JAZF1, IGFBPL1, E2F7, CABYR, SEC31B, DRC7, NAXD, TBC1D4, VPS13A, CKAP2, CRISPLD2, SUFU, BRS3, IFT54, BUB1, KAT2A, ZNF284, PUS7L, EYA4, ANO10, ACSBG2,
PANK2, ZNF165, ETFBKMT, SREK1, RBBP8, ZNF513, RAB5C, LRRN1, THOP1, PPP2R2C, ADCYAP1, TDRD5, SH3RF2, MOB3B, SGMS2, MAP7D2, CRISP2, CSTL1, NEURL4, MICU2, MYT1L, ANKIB1, ANKLE2, DEFB132, CEP43,
FLACC1, MFSD6L, TBC1D3B, CCDC136, NCOA1, TEAD2, CBY2, KANSL1L, CABIN1, SEPTIN14, CDK10, ZFP28, TLE5, MORC1, KIDINS220, SLC22A16, ZNF599, TTBK1, HTR2A, CTAGE4, CDH3, TPM4, OR13C5, ACE, SET,
DEFB129, MBNL1, WDR44, INPP4B, BTBD9, KNTC1, GGA3, UBE2R2, GRM1, POLR1A, RCC1L, TRMT44, KDM5A, AKT3, PPP2R1B, MAP4K4, PRL, PRSS58, WWP2, GPRC5B, SIGLECL1, ZNF701, OR52H1, NANOGNB, HMCN2,
SUGP2, ZNF345, TARM1, SH2D3C, NEIL1, TMEM217, NUP43, NCAM2, USP32, TNS2, FANK1, EMSY, ANKRD34A, SENP5, SOX5, FRMD8, WEE1, TTI2, ZNF610, PROKR1, VIRMA, VCPIP1, PLPP6, CCDC116, ZNF724,
ACSS1, DAZ3, OR1J2, TTLL10, OR5C1, CAPS2, ANKRD13B, ZNF688, NCOA7, INPP5F, MTA3, DMD, MTMR6, Q96MC4_HUMAN, CBLL2, ARFIP2, SIRT5, ALDH3A2, GPX4, RORA, TEKT5, OR2AG1, SPATA7, MATN2, GPAT2,
PKD2L1, FAM81B, ZBTB39, RBM5, AKAP1, ICE2, ADH1B, RBM48, CCNB2, PIDD1, ADAD1, ACTR1B, ITPRIPL1, STX2, TEX35, NLRC4, CALCOCO1, DBN1, ADPGK, FOXD4, CC2D1B, DSE, DKK2, IGSF10, RETSAT,
IVD, MED22, RANBP3, ARHGAP12, CNNM1, MTPAP, ATG4A, NUS1, CIB4, SMYD2, RAD52, CYB5R3, NUB1, SERP1, RIC8B, TMEM63C, SMURF1, DCTN4, MAP3K15, ULBP1, RAB2B, ATP6V0A1, ZNF618, LAMP3, RAB28,
TNFRSF8, EFCAB6, SNRNP27, TERB1, LAMP5, APLP2, SEL1L2, SCUBE3, ARHGAP11A, MBOAT1, FUT4, RHEB, ARMH4, KCTD9, SPANXC, CDK5, SH3YL1, OGN, MBOAT2, USP1, SLC4A9, ZNF8, PAPOLA, DAZ4, SLC19A1,
DIS3L2, LSM14B, EPB41L5, CACHD1, SDK2, MYNN, ANO1, ZNF511, CDC7, ZNF611, RPL36A, CETN3, DEFB127, ARL13A, PRKRA, SUPT3H, TMEM167B, PDGFB, ATP6AP1, SPATA31D1, RFX3, SLTM, LRRC8B, SATL1, FOXD4L1,
CSTF1, TXNRD1, TSSK2, PPEF1, ZFR, CTCFL, RPS6, RNF113B, MEGF11, DTL, NUP85, SERINC1, FMR1NB, PARPBP, PPP3R1, RTTN, RPL17, SHOC2, UBTF, JPT2, RSBN1, ADCY5, HYLS1, SAXO6, PCBP2,
PLEKHA1, AKAP8, SPAG16, GTF2H2C, MCU, LCA5, STXBP3, DMC1, ROPN1L, UNK, DDI1, ATXN2L, GNPTG, ANP32B, ZNF398, RBX1, MRM1, LY86, WIPF2, TSC1, TEX28P2, EIF2B3, IPO5, TTLL1, ADAM20,
PROKR2, EPHX1, TKTL1, ZNF652, PLS1, ERG, GDF7, GMPS, MANSC1, ARHGAP11B, EARS2, SLC9B2, ZNF568, RRP15, MUC19, DENND1B, RBMY1F, RGMA, LIN7B, PSTPIP2, B3GLCT, LDLRAD4, CES2, IQGAP2, TJP2,
NXN, RASA1, DYRK4, DHDDS, XPO6, MICAL3, LRRC55, SRCAP, VSIG1, GET4, VSIG10, RFX6, SPDYE3, DAZ1, UHMK1, H2BC1, ACSL1, GBE1, ATG7, HDHD5, HBP1, CDY2B, SPAG11B, FARSA, HSFX1,
ACKR3, ZNRF4, ZDHHC4, ATG4C, PROK1, RNF44, ETV2, SUGP1, ACE2, NAIP, NCEH1, MED8, SPATA20, NACA, CDKAL1, FGFR1, DMAC2, LMBR1L, SRRM2, ZFP41, URI1, DEFB106A, CAMSAP3, AP5S1, PGK1,
CDADC1, ZCCHC8, LIN9, SHMT1, NAE1, SERHL2, CDK15, TMEM78, RPL21, RBMXL2, TTLL9, NIBAN2, LETM2, SPAM1, DDX11, MFN2, GOLPH3, OR5H14, ELL2, ZSCAN5A, TEKTL1, MSTO1, CSNK1G3, NUP155, TASOR,
PRKD3, RMI2, BLTP1, SMARCA5, ZNF704, REP15, ZBBX, RGL2, TCP10L, EPC2, SOHLH2, FSD1, TRIM14, STAM2, ACTL7A, GML, FBXO11, KATNAL2, PAQR3, OR10J1, RUNDC3A, OR2Z1, TM4SF19, SMOC2, FBXO4,
HYDIN, RGS3, ACYP1, CAB39, CDC42BPA, NR2C1, ZNF385B, PTCHD3, ZNF300, JPT1, GPATCH8, RAP1B, EIF5, UNC45A, COPE, OR2M4, ASRGL1, HORMAD2, KRTAP5-9, ZNF575, GPS2, IGSF1, RFX1, TMEM25, ABCA8,
GAD1, EPPIN-WFDC6, PLAGL2, REG3G, NANOS1, ABHD1, CDC14B, TMEM200B, CLTCL1, ZNF454, ZNRF1, NCSTN, XRCC2, EFCAB3, RNF4, MAMSTR, GORAB, OR10S1, CABLES1, DRG1, DENND6B, SLC14A2, MDH1B, PCDHB8, PDE8A,
PMFBP1, ARFGAP3, CDKL3, ERI2, CARS1, SLC30A3, NUMB, KIF3B, PHC2, TPCN2, GPR135, RILP, GPC5, TMEM167A, SYT16, GXYLT1, ZNF785, NUP210, GORASP2, TSPY1, GARIN3, ELOVL2, MLF2, FNDC3B, SLC9C2,
SMG8, STX4, PCF11, DNAJC16, VPS51, ISL1, MRPL36, PITRM1, NISCH, SMIM12, TWF1, CATSPER2, MGAT4C, FER, NEK10, ALDOA, ARHGAP33, PSAPL1, COL13A1, PIP5K1B, CNTN4, USO1, LYSMD3, MITD1, FAM170A,
TEX15, GAPVD1, UNC50, RFESD, USP12, MAP3K2, NCOA6, ASB9, APMAP, MINDY1, CREM, STIP1, ZNF480, PUF60, HMGB1, SARS1, NOTO, CERS3, FBXL22, ARHGEF10, ADAD2, VPS8, RASGRP1, CSMD3, MAGED1,
COPS7B, HDAC11, TTK, ODAD1, WDR13, CEP44, TBC1D15, ZNF551, EIF3A, TTLL2, OR9K2, PPP2R5A, PIWIL2, PPP1R35, RAN, C1QTNF7, KLK11, KLHDC10, SULT4A1, NCOA2, DNAAF1, IQUB, TAF6L, LPAR6, AHCYL1,
TMEM97, DNTTIP2, TBC1D26, BBS5, CFAP70, DHX32, ZNF334, ARL6, SHCBP1, ZMYM6, ZMYM2, BAZ2A, HSD3B7, MRPL33, PPP6R2, TMCO5A, XIRP2, IL1RAPL1, SLC16A10, CCDC126, DPYSL2, LRRC52, BCLAF1, MYO7B, CNEP1R1,
PSG3, ST7L, BAZ1A, ITGA3, LDHC, COQ9, UFSP1, PIF1, TEKT4, RARS2, PTGDS, RAI1, BBOF1, NEDD4, GPR18, CUL5, ARHGEF39, TTLL4, AHNAK2, NUTM1, TEX10, C19orf18, SIK3, HEATR9, KRTDAP,
PHF7, CRY1, KIF21A, B4GALNT3, LIAS, SOD2, FOXP1, DAZ2, IST1, GOLGA5, A8K613_HUMAN, L3HYPDH, UBE2D2, GTF2IRD2, CMTR2, ZNF219, OR52E8, FSAF1, RAG2, FBXO33, CDK14, ATP8B3, CNN1, KDM4C, RGS22,
CLPX, DNAH1, MTCL1, ZDHHC20, USP40, PALS2, DNAJB14, HAUS1, PLA2G6, KRTAP6-2, SLC7A7, SLC9B1, NDUFAF3, PKD2L2, ZNF106, RO60, GNRHR, REV1, HSPA4L, TESMIN, CYB5R1, THAP6, RPL10L, ADRA2A, LINC02903,
IL4R, PRSS37, BIRC2, FBXO7, CDC42EP4, C1QTNF9B, CYP11A1, WASHC3, RGS11, BCKDHB, LIMS3, ZKSCAN8, HIBADH, OR4M2, PDE1B, SPMIP4, KIAA1549, NASP, RGPD5, MBTPS1, KIFAP3, SPACA7, RHOBTB1, MDM4, ZSCAN29,
NMUR1, TNKS2, ATIC, SLC39A10, SEC16B, GSC, MED23, DHCR24, LMLN, TSHZ2, RBM7, ARL15, MCPH1, KHDC3L, IFT122, PIGN, PDZRN3, SOX30, CDH12, ITGAV, BAP1, CPS1, PUS1, PELP1, KDM4B,
DNMT3A, RBM17, ANKMY1, LYPLA2, CSPP1, TMEM245, NAA60, IMP3, MAGED2, SYCP1, AGXT2, SLF2, ADGB, ARID3B, LANCL2, CEACAM21, ZNF420, MYBBP1A, NBPF11, PRRC2C, GALNTL5, OSGIN2, EXO1, SCARF1, SLC31A1,
CUL3, ZNF487, ARSA, LARP7, CEP112, DENND6A, DNAH5, RBM4, NBPF4, EGLN2, TMEM239, TEX12, MYO18B, TNP1, ZNF431, TCP10L2, FARP2, INPP4A, EXOC4, TEX11, IMPACT, NELFA, SPHK1, CEND1, PSIP1,
EXTL3, CNOT8, CIPC, PFN4, IDE, CAPG, HTR7, H3BT92_HUMAN, OPALIN, NKAP, ABCB5, NHERF2, DHRS1, TOMM40, CYLC2, WDSUB1, FRAT1, AQP8, SCAF8, MAPKBP1, TBC1D14, SSPN, STK33, ANKRD28, SYNJ2,
OR10J5, DAZL, DR1, HRG, BBC3, DYNLRB2, MED29, NECAP2, DNAJC5B, LSR, UBA2, OR51G1, NSUN7, SSUH2, PEG10, ECT2, PLAA, PKD1L1, PRKAR1B, TCP11, PAN2, DDX4, CLCN3, MTX2, SLK,
ELMOD2, CCRL2, PDE8B, RHBDD1, BTBD1, PGLYRP2, POGLUT3, ASAP3, RAB33B, PLCL2, TJP3, FBXO31, MYRIP, INO80, LRRCC1, XK, CEP164, GLE1, COTL1, MTFR2, RAB18, VASH2, SZT2, JUN, CUL9,
OR10A4, RMP64, ERMARD, MSMO1, TRUB1, TSC22D1, FXR1, TP53INP2, LMNTD1, C20orf141, ZNF221, PDIK1L, JHY, CYS1, PAXIP1, PCSK4, LOXL4, MAGEA1, SYCE2, HIPK4, PSMA5, NID1, DMRTC2, PCDHA8, CENPI,
PNMA1, ZNF439, POLG, PIGO, RPP38, SLCO3A1, PRR7, TECPR1, OR8D2, SPATA18, FAM131A, MTRFR, RAP2C, SDF2L1, GART, FAIM, MINDY3, ZC3H14, CD300LG, PCP2, OR5H1, ATG4B, TEX28P1, INTS1, TEKT3,
PTGES3, TRIM60, AP3M2, RB1, NCAPG2, TSHZ3, INTS2, ZNF846, GPAA1, AMPD3, PIP4K2C, DEK, HSPH1, EGFLAM, RBMXL3, SHISAL2A, WDR26, RTN4, ZC3H13, USP37, CHURC1-FNTB, ODAD2, PSEN2, RNASEH2B, MLLT6,
SMARCE1, DCP1B, ARID4B, TRMT1L, CDY1, BANF2, ADCY10, CTNNA2, OTOG, ZNF490, ZHX3, POM121, EIF2AK4, PTBP3, SLC41A3, ZDHHC13, C18orf32, C2CD2, MDN1, THBS2, TUBE1, PSMD12, CRYGD, ZNF275, SEMA3C,
ARHGAP30, ARHGAP36, SEC61A2, CNOT7, JAG1, TMEM64, CFL1, TBC1D3G, PSMD6, CSNK1G2, HIPK1, VPS39, LMBRD2, SETD2, REXO4, NOP53, RTKN2, LIMS1, TRIM11, RBMY1D, SUSD3, COA6, AGBL5, TTI1, SPOCD1,
PPP1R36, CCNY, SLC35A5, TRIM17, AZIN2, PRPS1L1, RNF114, HYPK, UGGT2, CCDC90B, CCDC40, KPNA3, EPPK1, SPMAP2, TARS1, C2orf66, ZBTB14, SLF1, ZNF676, SETX, AGFG1, SLC2A8, FSHR, C1QTNF6, SUCO,
CKAP2L, DUSP10, BOD1L2, PWWP3B, DIS3, KCTD17, TPX2, ZNF302, DEFB119, EFCAB5, HNRNPAB, TP53TG5, AK8, SNTA1, TPP2, RALGPS2, CACNA1H, KHDRBS3, UBXN7, EIF2S3B, BRAT1, ZBTB26, ACTL7B, TLK2, SSR2,
FAM9B, CLDN12, TSPYL6, CCDC110, TBC1D3, SMARCAD1, CYTIP, DZIP3, ACP4, HIC2, PAPOLB, NEDD4L, PRSS57, SHTN1, OR8B8, ELOVL5, LYZL2, HK2, WDR47, ZNF507, KIF2C, ISG15, ZCCHC17, RNF38, ZNF133,
HMGCL, RCOR3, GOT1L1, CEP97, NSMCE3, SUCLG2, RAD23B, TTC7A, PTP4A1, ERMP1, SS18L1, CCAR2, TCP10L3, TVP23C, IKBIP, PSMD14, UAP1, SNX1, RBM15, ZNF329, CAPZA3, PROK2, SPANXA2, POU4F2, CASC3,
SLC6A16, HELLS, SASH3, SMC6, LZTFL1, SMPD1, CTNND1, SHARPIN, PXN, CRYZL1, PRORP, PTMA, DDX24, NGRN, ZDHHC19, AHCTF1, RNF6, CXCL16, EIF2AK3, MRPS5, ZNF19, ZSWIM2, GSTM4, PHACTR4, CDK5RAP2,
MTR, USP7, FBXO38, PGK2, PEX12, NEK5, GRSF1, SPAG8, CHEK1, LRRC37B, KCTD18, SPEF2, PTPN12, SPACA3, PIGT, PPP3CC, ADORA3, NUF2, ANGEL1, CLEC1B, PGAP1, RASSF8, RAI14, METTL23, SPATA31E1,
CST9L, ZNF564, FMO5, DCAF6, PTK7, IL13RA2, BPNT2, ADSS1, GAPDHS, AFG2A, PDSS2, ESPN, MAP2K4, ZFP42, EIF4G3, TRAF5, AOPEP, MAEL, MOSPD2, SPAG5, CNOT1, PDXK, GRB10, STK10, TDRD10,
TP53TG3C, EML6, RGL4, C2CD3, ATXN7, KIF18B, TDRD6, ZNF512B, RBM19, TSACC, ENSA, GSN, ACSL6, KPNB1, POFUT4, TLK1, FAM9C, NUBPL, TACC2, KLHL12, PLAAT5, KIF1C, TADA3, ARFGAP1, CCDC6,
CREBRF, EID3, PLEKHB2, PLCG1, FGD4, PRKACG, ADARB1, SPATA31H1, MMS22L, ST7, KPNA1, MIOS, ZSCAN2, RAD1, MORC2, RUFY3, ACSBG1, TMEM132C, DZIP1L, C10orf90, ANKEF1, CDK8, TRIML1, CYLC1, EDRF1,
TDRD1, PRKAR2A, TMEM163, HDHD2, CCNI, ANKRD7, POMT2, SPDYE1, ATP11C, DDX53, CDC25B, C2orf69, SSX2B, IQCE, LANCL1, PPP1R12C, TBCD, TOP1MT, DNAJB12, PPP2R5C, KIF3A, CDYL, NRDC, FBXO21, OR5K1,
DRC4, KMT2C, OR10C1, ADNP2, DAW1, SLC19A2, SF3B2, ANKAR, DONSON, ADAM33, HDAC2, CCDC92, MRPS31, KDM3A, NBR1, CCDC9B, DSN1, USP34, OR2AT4, FAM184A, MTHFD2L, PIGF, ZNF202, SCAND3, OR2L2,
OR4F6, WIPI1, TOPBP1, MAP2K7, TAF5, GRPEL1, PAOX, ADPRM, PRPF40B, SSX2IP, TRIM69, ZNF181, CNOT10, B4GALNT2, PEX5, SCAPER, CCDC86, ZNF658, THAP8, PAAF1, NFX1, ANAPC4, EPPIN, JAKMIP3, SPAG1,
TBC1D7, STOML1, RUVBL2, PEX11G, RNF133, NXF2, RPL26, PUDP, DEFB121, RFPL4B, NXF2B, NCAM1, ERCC6L2, MBNL3, TP53TG3, CEP152, ERLN, GOLGA8F, GPRIN1, CDC50CP, TRIM36, ANKRD20A1, TSPYL2, SFI1, HMX2,
ZNF541, SPRTN, PHC3, TMEM127, EBF1, SMAP1, RAB40C, OR52N5, PLCB1, NUP107, SERPINA5, INCENP, MRTFA, ALMS1, SEPTIN10, MLL4_HUMAN, STK31, ZNF100, CFAP221, DGKH, PRPS2, SAMD9, PRSS50, RC3H1, B4DIM8_HUMAN,
PCDHGA11, REC114, ACTL9, CLASP2, VPS4B, LRRC41, RBM14-RBM4, DIPK1C, ZNF772, PABPC5, NLRP4, AP4E1, CEP104, BRF1, SLC16A7, CFAP45, SLC24A4, SLC12A7, UBE2D3, SUPT20H, CNOT2, SPECC1, WNT2, SEC23A, SLAMF1,
SMARCC1, MED25, NKIRAS2, FBXL7, ANKRD49, VPS54, HINFP, DEFB107A, SEPTIN12, USP38, UBXN11, PODN, ZNF184, PLSCR4, TP53TG3B, SENP1, ADAMTS13, CLDN14, ZNF548, LCMT1, ETV6, SEPSECS, HYCC2, GSTM2, ATG16L1,
XRRA1, IL25, ZNF711, USP8, SLC25A39, GK, GOLGA1, TIMM23, ZBTB8B, IL37, SPACA1, AHCY, RNF146, PMP2, PRPF8, KALRN, ZNF667, ANKRD6, SDC2, SELENBP1, AGBL3, TBCE, GOT1, WAC, SPATA31A3,
TRPC6, PLEKHM2, SCAF4, PBX4, TUBGCP5, ZNF555, PRKAA1, DCAF16, KLF7, CPD, INTS13, PIM2, SEC13, VPS41, GPBP1, ESYT3, SPATS2, DLGAP2, DNAH17, RCBTB1, RABEP1, IZUMO1, PIWIL1, TEX13A, DNLZ,
TPRKB, EFNB3, TMEM132B, CARF, ING1, MED6, TTC3, TMPRSS2, VPS35L, TNFAIP3, TDRD12, CWC22, XAF1, HSPA13, ZNF318, NUP35, DMRT1, DNHD1, OSCP1, ZSWIM3, UGT3A1, DNAJB13, EEF1E1, LSM14A, CHKA,
POGZ, PRKN, TCP1, UFL1, ANHX, ANO6, LDHAL6B, ZFYVE9, TPK1, MLST8, PRKG1, TOLLIP, TRMT61A, UBR2, GLYR1, RPL15, GGN, PAIP2, CDK17, LYPLA1, STKLD1, ERLIN2, RHEBL1, NUP62, STAT4,
PPP6R3, HENMT1, MARCHF8, MIS18A, NEFH, FATE1, CDK2AP1, LPAR3, ULK2, GNA11, NDRG3, PIAS2, MB21D2, SPEM2, RETREG2, SIRT2, RBM46, RAB6A, SEC63, RFWD3, STAG3, FAF1, RGPD2, VPREB3, ZPBP2,
ADGRA2, DEFB106B, CBLB, CEBPZ, DYNC2H1, CLDND2, CAMK2B, HARBI1, PDP2, PPM1J, MPP7, COBL, DNAH11, DSTN, MACROD2, RBMY1J, TBX21, AIDA, TMPPE, TKTL2, SHISA2, SOFU1, EHMT1, CDCA2, OR4M1,
LIMS4, TUBGCP3, SPANXB1, ART3, PAPLN, SRRM1, M1AP, SECISBP2L, TBK1, ZNF677, ZRANB1, ZNF550, B2R5R8_HUMAN, TBX1, SPACA5B, ZNF782, FBXW5, NOX5, TNFSF4, GSTCD, OR51S1, RPS20, ARHGAP19, SFRP4, NPEPL1,
CHDH, ZNF595, SLC2A4RG, CDNF, C9orf57, RBPJ, CYP27C1, CEP19, CHTF8, SLC4A3, FRMD4B, SCML2, UBR3, DDIAS, NBN, RPS12, CSNK1A1L, ARPP21, CDKN2AIP, TRAF6, RPS10, DPY19L1, FBF1, DPY19L2, ATL3,
P2RY14, BUB3, MED1, WSCD2, ZPLD1, DEFB124, DENND2B, GPR87, INHBA, LYZL1, SGO2, HYCC1, CCZ1, CNKSR2, ZCCHC14, MAMLD1, KMT5B, TGIF2LY, FBXL5, DUSP19, CTSS, CLUH, ODC1, EEF1G, DDX20,
GLUL, TSPAN1, RBM26, THOC2, ARFGAP2, ERFE, ZNF135, STARD5, KLF5, PCIF1, SPATA2, LPCAT4, SCML4, INTS8, USP16, SLC41A2, VAMP2, UBAP1, MBD4, ZNF331, LOXHD1, SPIRE1, PCM1, KLHL15, PXT1,
NFRKB, DCAF15, HOXB4, PRM1, NANOGP1, PSMA8, GAREM1, TYRO3, ATE1, GTPBP4, BCL2L13, MAK16, SLC10A6, MORC4, PRM2, RAD54L, SCYL3, RRP1B, TDRD3, NCBP1, SBNO2, DNAI4, OR52D1, ANKRD26, STRN4,
TYW3, PARVG, EP400, ANKRD27, CCDC59, RHOXF2, KCNJ13, SPATA31B1P, DIAPH3, DUSP15, PHTF2, FARSB, TPTE2, EIF5AL1, ZNF254, RECQL5, SLC6A8, ALDH1A2, EFR3A, ERAP1, OR52I2, PLA1A, CNOT4, CEP70, SUPT4H1,
TCTN3, ZNF92, BRD8, ACAD10, EGR2, ZNF678, ALG13, ERVW-1, DNAJB1, TICAM1, OR4D5, SLC61A1, CETN1, ZNF346, INSL6, KDM4D, CCNA1, DEDD, GRAMD1C, ADGRF4, KDM2B, BMPR1A, PDHA2, MYL5, MTMR9,
POPDC1, TMC2, SELENOW, POLR2A, SLIT3, SPOUT1, DGCR8, KCNT1, HSFY2, CDC50A, H3BM72_HUMAN, STK39, RBAK, ABCA12, PPFIBP2, PTPN2, TLE3, AKAP3, MKLN1, NR2C2, SCYL1, ESRRB, KCTD7, LRCH3, ADAM30,
SMIM20, CCDC14, DCAF11, RPTOR, NEK8, GPCPD1, ASPG, SUCLA2, TLE4, RLIG1, FSCN3, SHC4, ITGB3BP, HSDL2, DYNLT1, VCPKMT, RAD50, DEFB128, GASK1A, MEIS2, PPP1R42, LYZL6, SNCAIP, ZNF225, KIF20B,
PDE4D, RIMKLB, TMEM18, BMP2K, DNAJA4, TTC21B, ERN1, PRMT2IP, HS2ST1, WDR45, TRIML2, CYB5R4, FEM1C, SERPINE2, RFFL, MSH2, PNMA3, DYNLRB1, EIF3L, SRPK3, ADK, ARHGEF3, PRKAG1, GPRC5D, FRYL,
CEP95, UEVLD, ZDHHC3, NUP98, COPB2, CTNS, CCDC87, RFX5, GCNT7, NAGLU, CRY2, XPC, MLLT3, CMTR1, LARP1B, NUP160, COL23A1, OGFRL1, NTRK1, RMDN2, FAM8A1, CDY1B, SLC39A13, CNNM3, OR6K2,
MMP2, PRAME, BAHD1, EDC4, PITPNA, AP2A2, GBP4, SEPTIN11, IFT43, KIF6, THEMIS2, CDC42EP3, ZBTB37, SFMBT1, CLEC2D, DNAH10, EIF4B, CAMSAP1, DSG4, CTAGE8, NUP58, TEX14, SDCCAG8, ARID2, APLF,
PRKD1, PDGFC, SLC44A2, ADCYAP1R1, IFT74, MAP4K5, PSMD2, ZDHHC23, FHL1, MELK, H6PD, RPS3, TTBK2, RSPO2, FECH, IGLL1, RAE1, PCGF5, MYOCD, NAPB, YWHAZ, HCFC2, FSCN1, MPI, TAPT1,
CCNB3, ZNF839, ZNF419, WDR45B, ATG10, RIC1, DCST2, MTFR1, GNRHR2, ERRFI1, CNOT6L, PLD1, EFCAB13, ATP10A, ISG20L2, TAF1L, DPT, SPACA4, RSPH6A, GFI1, ASIC3, TSLP, PPM1A, APOA1, CPEB3,
IL16, DNTT, MORF4L1, TGIF2LX, DRC8, CNTD1, ZNF683, FREM1, PELI2, BRMS1, CPXM2, BRAF, SUPT6H, PILRB, PRRT2, ZCCHC4, YTHDF1, XPR1, TSPYL1, LIN7A, DAGLB, SCNN1B, CCDC88A, THRA, DAZAP1,
ZNF816, CLGN, DNAH7, TWF2, OR5A1, GNS, UTP15, MEF2B, TOM1L2, ZDHHC17, TRIM22, ADO, CEP135, GALE, RNF168, DHX57, ACR, AKNAD1, MAN1A1, RCC1, ELAVL2, OR6V1, BPIFA3, DNAL4, DEUP1,
AMBRA1, ASMTL, NBEA, FBXO15, AKAP13, GJA9, SLC66A2, CAPN11, PARP12, CGREF1, SPACA9, TLR3, INO80D, ANAPC11, GGA1, ZXDC, ZNF746, NFXL1, ZNF107, PNLDC1, ABCC12, ALKBH7, ARMC3, AQP5, KANK1,
SIAH1, LRIT1, ZGRF1, RFC4, NFATC4, FKBP5, SLC2A14, CLTC, MIB2, HERPUD2, EZH2, HSPB7, SLC25A36, TCTN1, NPNT, KRTAP21-3, SNN, ZNF182, BDP1, AMPD2, DMTF1, SUN5, PBK, POFUT2, SNAP91,
ZNF140, RAG1, ABCC11, AFF2, RHPN2, SOCS5, AATF, PLEKHN1, TRIM49C, MADD, ABHD2, MS4A14, DALRD3, AL117481, CFAP43, MIEF1, ADD1, GPS1, KPNA4, ASPSCR1, LEMD3, NPHP4, CRYGB, RHBDL2, TBC1D22A,
CILP, MAP3K13, VEZT, TMEM209, SLC66A3, DISP1, SPMIP6, DDHD2, PLK4, CMTM2, FIP1L1, PTPDC1, SMC4, KCTD3, ZNF709, NEDD1, GTF3C4, ZNF726, FXYD1, IL20, COP1, OR2A5, FGF22, AMHR2, SLC25A31,
OPA3, KLRK1, STK25, ODAPH, SAP130, CFAP74, HM13, EXD1, OR1K1, APOBEC4, H3-3A, ASB17, CIAPIN1, FAM163A, C18orf54, DECR2, CASKIN2, GPD2, TSPAN5, BTG4, POU5F2, CREB1, MCF2, MYL12A, ZNF608,
FAM107B, RNF144B, GNG11, PRRC1, ZNF415, RAB11FIP3, SMNDC1, DCST1, ENAH, HIPK2, TEX38, AREL1, PRUNE1, BOD1, TIGD4, SMCHD1, BBS4, ZFX, FAHD2B, TACC1, ZMYND8, ABHD15, PDGFD, ZNF347, ISY1-RAB43,
SYPL1, DHX40, ADAMTSL5, CEP192, MCM4, NICN1, ADAM21, IHH, SIAE, FRK, TEX19, SYTL2, RAPGEF4, DAP3, MTSS1, PNMT, NME9, WDR75, MAGEA3, CPXCR1, ZPBP, CRAMP1, PELI1, MYB, EPC1,
CATSPERG, UIMC1, WIPI2, RBSN, MPLKIP, XRN1, C1orf159, SGPL1, MS4A6E, SPATA21, ACTL6A, MYO1D, HADHA, DYM, SSNA1, ZNF84, ZNF705B, PKMYT1, DDX3Y, NTMT1, ZNF451, ROPN1B, DENND2C, THRB, OR9A4,
NPFF, ACBD5, PCDH20, SPANXD, NPM1, CCT6B, ASCC3, TBC1D10B, ITPRID2, ESR2, ENPP2, RIPPLY3, ZNF841, OSTM1, ELP4, H2AC1, LUZP4, APOLD1, FAM209A, SOX6, XRN2, NAT10, ZNF233, COMMD4, PASK,
RGPD6, NIPBL, FNDC1, ZNF730, SEPTIN2, QTRT2, BBX, UBE3D, OTUD7B, DEFB125, FDXR, IKBKB, ZNF607, TIMM8B, KIF2A, VRK2, ZFP90, STARD9, SF3B3, CCDC91, ZBTB33, ZNF436, ALKBH6, B2RA73_HUMAN, FTL,
SMCP, BTRC, RNFT1, DNAH8, CENPC, TBATA, KCTD12, NDN, NELFE, RALY, PLAC9, ISYNA1, ODAD3, DYRK1B, TWSG1, KLF17, OR13A1, CCNL1, TM2D1, PLAAT4, EML3, MMP28, ELOA2, DEFB123, GMCL1,
NR6A1, ENGASE, MCM8, STMN1, FANCB, WASHC4, BMP8B, KATNBL1, SUMO2, TDRP, ZNF333, TEX28, FAM53A, HACE1, CSE1L, ZNF543, PGAP2, ANKRD37, DDX19B, ALKBH2, NOS1, VPS35, KRT8, LEF1, ZNF160,
ZNF518B, ATP11B, EMC10, LYPD4, MYO18A, OR10A3, B4GALT1, SPPL2C, CFD, DHODH, AP2B1, LIPE, SKAP2, GEMIN4, PP2D1, AUH, MTHFD1L, CEP85, ENOX1, SLC35G3, RSPH9, RNF217, AANAT, OR1J4, EMC1,
ATP9B, TLCD3B, MYO9A, PRKAR1A, ARMCX3, IRF2BP1, IFT80, SGSH, ARL4C, HSP90AB1, TAF8, GARNL3, OSBP2, ZNG1E, EDNRA, DIO2, ZNF223, TLR7, SLC12A4, POLR1G, ERP29, RGPD1, KCNIP1, WDR48, TSSK1B,
CHCHD4, UGT8, DMAC1, FNDC3A, RGS7, IPO7, EIF2B4, ACRV1, NPY1R, FAM111A, MEF2D, CD46, TAF7L, OR2M3, TEKT1, FAM187B, CAMP_HUMAN, ATP5F1A, TRIM37, DEFB108B, IDH2, ACACA, DNAAF3, PRDM9, MFSD2A,
KPNA5, DDX43, ESCO2, SIK1, LMF1, BLOC1S3, SPATA31A7, CLPB, TP73, ATPAF1, HERPUD1, GRK4, BPIFB2, ITPRIP, ERO1B, CNTN3, OR6Q1, ETNK2, TMED5, DMRTA2, IKZF2, CDY2A, PRKACA, RXFP4, SIRT1,
BBIP1, IFT172, OVGP1, PARG, CDC20, CYP39A1, DGKD, AKR1E2, CLMN, CCNYL1, LLGL2, PDILT, CTTN, ZBTB21, BAG3, SV2B, WDR93, GTSF1, MAP1S, NEGR1, EPS8, FCGR2A, DPPA4, RPGRIP1L, ADGRF2P,
TMOD3, GPR137, NACA2, RANBP17, DSG1, USP43, DDX10, GTF2H3, SPMIP9, PCGF6, FOXA1, GAL3ST4, COG2, LRRK2, DEFB126, ZNF77, UBL4B, COPB1, RPL22L1, MAP10, HID1, FBXL19, TPGS2, DNAAF11, RNF125,
RASA3, DEPDC5, SLC10A1, COXFA4L3, RNF182, REEP6, CDIPT, NUDCD2, MAN2C1, RNASE11, ME1, AKAP12, CNBD2, ZNF257, SHBG, ZNF510, ATAD2, ARHGAP42, CXXC1, JRKL, RNF32, LAMP1, SETDB2, PLBD2, LPAR1,
LRPPRC, TRIM49, KCNMA1, ZNF626, OR7D4, IPPK, USP47, SPINK2, ARSK, NEIL2, TMEM31, INHA, CRYBG3, OR1E1, OLFML2B, LIG3, NINL, STK36, EML5, GKAP1, FAM186B, NOMO2, BLZF1, PKDREJ, PIK3C3,
OR5A2, SPDYE2, MFAP3L, LATS2, BAGE5, FIMP1, TASOR2, DNAJC15, LAMB4, IL17RD, DNAJA1, EIF4ENIF1, CYB561, OR4K1, IVNS1ABP, YTHDF2, ZFP91, GSG1, TMEM135, PDXDC1, SYCE3, CST8, GNPDA1, PLEKHG4, AFF3,
ATF7IP2, ARHGAP5, ELMO2, PGRMC2, TTC21A, KCMF1, TMEM107, ACTR1A, ORC6, SLC9C1, C9orf78, ADAM11, FIGNL1, EFCAB12, DRC9, PTP4A2, CCDC93, YOD1, NUP153, OR7C1, RAD9A, TFDP2, SERPINH1, BRCA1, MAMDC2,
ERGIC1, CFAP46, PLPP5, QSOX2, TOP3A, HORMAD1, UNC5B, SPEF1, FLT3, HSF5, CTPS1, RCBTB2, CT83, LYAR, SPATA33, CCDC180, USP13, SNX31, PRDM4, CHPT1, SAYSD1, FBXO9, OR2T2, DCDC1, P3H1,
DNAJC27, USP2, ZNF606, EDEM3, TENT4B, DYNC1LI2, DNMT3B, TRPV1, RRP1, ZNF326, RSPH1, CCZ1B, SACM1L, CPSF2, DENND5B, HPS4, BCAR3, MARCHF7, CFAP58, DUSP4, ABHD12, KCNMB2, WFDC11, PPM1K, OR9A2,
HSD17B3, SNAI1, WDR6, DPEP2, ARSD, SLC27A3, TRAPPC8, CDH13, PLXDC1, ZNF732, CCDC62, ATP1A4, ZNF700, DHRSX, IL15, MRPL51, PTTG1, AURKC, STRA6, SEC14L1, IHO1, OR6F1, INTS7, HIBCH, NHLRC3,
SLC8A2, ALDH5A1, ETV5, USP46, ASNS, ZKSCAN3, TRIM6, GLG1, ZNF679, RAD23A, ARFGEF1, CDIP1, MBD6, ZNF177, KMT5A, RALGAPB, SEPTIN6, NXF3, KRAS, DHCR7, MEX3B, ZC2HC1C, EPRS1, P14, PEX19,
TJAP1, DNAJB6, STK40, UPF2, PCYT2, SRSF1, RHOXF1, RADIL, SNRNP70, SLC36A1, CLASP1, PGAP4, KIF22, DUSP7, SRSF5, SNRNP48, LDLRAD3, FAM220A, SCEL, SIN3A, KNSTRN, B3GALNT2, GEM, BTBD6, CRYZ,
OR4D1, CCDC39, SNX11, FGD5, CACUL1, UHRF2, GK2, S1PR3, SMG5, ZFP69, MAD2L1, WT1, SPPL3, FBXO24, CEP76, ATG9A, IRAG2, OR5L2, ZDHHC21, CASP1, STAT1, UBN2, OR6X1, IL17RE, YQ013_HUMAN,
ACTR8, CHIC1, GPI, PCDHB7, ZNF738, MED4, TGFB1I1, CDR2, SPATA4, WDR62, IGFBP7, SLC46A3, RCAN3, TP53I11, IZUMO2, RNF19A, UNC80, ERCC2, SRRT, HAUS6, EXOC3L2, PLSCR2, DLEC1, ARMCX4, IFT88,
NAPA, ART5, MAMDC4, SLC25A32, SEPTIN4, ECM2, SPAG17, CATSPERD, ZFYVE27, TUT1, SAXO4, RBMX, CTSF, SIMC1, ATP6V1E2, CIMAP1A, SRSF2, PDCD6IP, PDK3, NANOS2, GPAT3, MAGEE1, TLCD5, PON2, CEP128,
BAG2, IRGC, XPO7, ZC3H18, WBP4, ACTRT1, UBL3, ULK4, LYRM2, ORMDL3, ZNF266, LTN1, ZER1, DNAJC5G, RGS19, ARHGAP20, MAN2A2, RAD17, KIAA0319L, CAND1, KIFC3, GPHN, DNAI2, KRT23, CIZ1,
GABRB3, TOPAZ1, ZNF395, MIER3, CADPS2, MAP4K3, VIM, HMGB4, RFX7, ZNF473, R3HDM2, ROPN1, CIMIP2A, WDR35, ZNF280C, DYNC2LI1, FHOD3, OR52K1, HOOK1, CGAS, TFIP11, SUMF1, ZNF692, PAFAH1B2, IFT56,
MTDH, MYOZ3, ARRDC4, MRAS, INSL3, ALDH1B1, RTCB, PXDNL, ADAM2, GRK2, FLYWCH1, CFH, KIAA0586, ZNF714, PARP11, PPP6R1, TMC5, CLU, DMRTA1, RABGEF1, AKAP14, VPS50, MCAT, AK7, SLC25A2,
L3MBTL4, RPAP1, ASXL2, TMTC1, TAC1, TRIM45, ABRAXAS1, PPM1N, SLC25A33, AP1M2, MOB2, STPG1, MCM10, SLC22A14, PELO, LRRC19, KCND1, OR10AD1, EPHA6, PPIP5K1, MMUT, SPO11, NRBP2, CCDC146, ZNF93,
AACS, TDRD7, TAF9, SPATA9, MYO7A, CYTH2, PITPNB, CDK19, RNF212, BRSK1, GALC, PLCB2, FTHL17, ARNT, PTK2B, PPP3R2, ZBTB17, NOXO1, LARS2, AJUBA, EXOC1, RPS6KL1, TUBG1, NT5DC1, DERL3,
FHL5, SCNN1D, ZSCAN21, CCDC38, MTUS1, EIF4E, PARD3, TIPARP, ZNF680, RGSL1, UBE2L3, CMPK2, ANLN, ETF1, PSMD5, IPO8, C1orf198, MAD1L1, CCDC181, TELO2, TMEM185A, CIMAP3, EPHA10, CSRP3, GLIS3,
GCLC, SIRAL2, CACYBP, POMT1, MEIS3, USP9Y, HDAC4, UBE3A, CLEC10A, TTC17, SMYD3, SSMEM1, BRD4, ECM1, TAF15, S100Z, CIRSR, DHX36, SUV39H2, KPNA2, FMNL3, FAM241B, ANKRD13A, NFS1, IZUMO4,
INCA1, DNAH3, LSG1, ZMAT2, KLHL7, APOL3, BPIFB1, GLRX5, TMEM42, UBAP2, RAB5B, NEK2, E2F8, ARHGAP45, HHIP, HACL1, KANSL1, LIAT1, USP44, SYCP2L, AK4, ENPP6, RANBP3L, METTL13, KRT10-AS1,
SLC26A9, GOLGA8G, MEA1, ZNF267, ELP2
